Organism: Homo sapiens
Source: DrugCentral

Targets (10):
- HRH2 (histamine receptor H2): gpcr
- ADRA1A (adrenoceptor alpha 1A): gpcr
- HRH1 (histamine receptor H1): antagonist; mechanism of action; pKi 8.9; gpcr
- KCNH2 (potassium voltage-gated channel subfamily H member 2): pIC50 4; ion channel
- SLC22A2 (solute carrier family 22 member 2): pIC50 5.37; transporter
- SLC47A2 (solute carrier family 47 member 2): pIC50 4.53; transporter
- SLC47A1 (solute carrier family 47 member 1): pIC50 5.96; transporter
- ABCB1 (ATP binding cassette subfamily B member 1): transporter
- ADRA2A (adrenoceptor alpha 2A): gpcr
- HTR2A (5-hydroxytryptamine receptor 2A): gpcr

Compound: epinastine
